E319
Homo sapiens, DGIdb

Targets (11):
- EHMT2 (euchromatic histone lysine methyltransferase 2): DTC
- AR (androgen receptor): DTC
- ALDH1A1 (aldehyde dehydrogenase 1 family member A1): DTC
- NFE2L2 (NFE2 like bZIP transcription factor 2): DTC
- PPARD (peroxisome proliferator activated receptor delta): DTC
- RORC (RAR related orphan receptor C): DTC
- GMNN (geminin DNA replication inhibitor): DTC
- PPARG (peroxisome proliferator activated receptor gamma): DTC
- CXCL8 (C-X-C motif chemokine ligand 8): DTC
- HSD17B10 (hydroxysteroid 17-beta dehydrogenase 10): DTC
- ALOX15 (arachidonate 15-lipoxygenase): DTC
